# immunoglobulin receptor binding

Organism: Mus musculus
Source: Gene Ontology annotations
Aspect: molecular function
Evidence codes: IBA biological aspect of ancestor; IDA direct assay; IEA electronic annotation; IMP mutant phenotype; IPI physical interaction; ISO sequence orthology; ISS sequence or structural similarity

Binding to one or more specific sites on an immunoglobulin receptor molecule.

Genes annotated directly (10):
- Adam28 (a disintegrin and metallopeptidase domain 28): enables, IEA; ISO
- Ighe (Immunoglobulin heavy constant epsilon): enables, IBA; ISO
- Clec4d (C-type lectin domain family 4, member d): enables, IPI with Fcer1g (has input Fcer1g) PMID:23602766
- Ighg3 (Immunoglobulin heavy constant gamma 3): enables, IBA; IEA
- Fes (Fes proto-oncogene, tyrosine kinase): enables, ISS; IEA; ISO
- Igha (immunoglobulin heavy constant alpha): contributes to, ISO | enables, IBA
- Jchain (immunoglobulin joining chain): contributes to, IMP PMID:17237408; IBA; IEA; ISO
- Ighm (immunoglobulin heavy constant mu): contributes to, ISO | enables, IPI with UniProtKB:Q2V8M5 PMID:20031218; IBA; ISO
- Ighg1 (immunoglobulin heavy constant gamma 1 (G1m marker)): enables, IPI with UniProtKB:Q2V8M5 PMID:20031218; IBA
- Fgr (FGR proto-oncogene, Src family tyrosine kinase): enables, IDA PMID:21746961

Genes annotated directly: enables, ISO (7):
- Fcgr3 (Fc receptor, IgG, low affinity III)
- Tarm1 (T cell-interacting, activating receptor on myeloid cells 1)
- Adam15 (ADAM metallopeptidase domain 15)
- Cr2 (complement receptor 2)
- Adam8 (a disintegrin and metallopeptidase domain 8)
- Lyn (Lyn proto-oncogene, Src family tyrosine kinase)
- Syk (spleen tyrosine kinase)

Genes annotated directly: enables, IBA (4):
Ighg, Ighg2a, Ighg2b, Ighg2c

Further genes annotated to more specific terms (2):
Lgals3, Flna

Identifier: GO:0034987
Parent terms: is a signaling receptor binding
Child terms with annotated genes: Fc-gamma receptor I complex binding (9)
